GO term: astrocyte activation involved in immune response
Species: Rattus norvegicus
Database: Gene Ontology annotations
Description: A change in the morphology or behavior of an astrocyte resulting from exposure to an activating factor such as a cellular or soluble ligand, leading to the initiation or perpetuation of an immune response.
Identifier: GO:0002265
Parent terms: is a cell activation involved in immune response; is a astrocyte activation
Aspect: biological process
Evidence codes: IEA electronic annotation; ISO sequence orthology; ISS sequence or structural similarity

Genes annotated directly (4):
- App (amyloid beta precursor protein): involved in, IEA; ISO
- Grn (granulin precursor): involved in, ISS; ISO
- Lrp1 (LDL receptor related protein 1): involved in, ISO
- Psen1 (presenilin 1): involved in, IEA; ISO
